primary ciliary dyskinesia 39
Rattus norvegicus, Alliance of Genome Resources disease annotations

A primary ciliary dyskinesia characterized by ciliary kinetic defects in some patients, chronic sinopulmonary infections beginning soon after birth and laterality defects in about half of patients that has material basis in homozygous or compound heterozygous mutation in the LRRC56 gene on chromosome 11p15.5.

Identifier: DOID:0111854
Synonyms: CILD39; LRRC56-related condition; primary ciliary dyskinesia 39 with or without situs inversus
Parent terms: is a autosomal recessive disease; is a primary ciliary dyskinesia
Evidence codes: IEA electronic annotation

Associated genes (1):
- Lrrc56 (leucine rich repeat containing 56): implicated via orthology, IEA based on LRRC56 (Hsa), Lrrc56 (Mmu)
